# ethanolamine-phosphate cytidylyltransferase activity

Organism: Xenopus laevis
Source: Gene Ontology annotations
Aspect: molecular function
Evidence codes: IEA electronic annotation

Catalysis of the reaction: CTP + ethanolamine phosphate = diphosphate + CDP-ethanolamine.

Genes annotated directly (1):
- pcyt2.L (phosphate cytidylyltransferase 2, ethanolamine L homeolog): enables, IEA

Identifier: GO:0004306
Synonyms: CTP:ethanolamine-phosphate cytidylyltransferase activity; phosphoethanolamine cytidylyltransferase activity
Parent terms: is a cytidylyltransferase activity
